GO term: GTPase inhibitor activity
Species: Saccharomyces cerevisiae S288C
Database: Gene Ontology annotations
Description: Stops, prevents or reduces the activity of any enzyme that catalyzes the hydrolysis of GTP to GDP and orthophosphate.
Identifier: GO:0005095
Parent terms: is a enzyme inhibitor activity; is a GTPase regulator activity
Aspect: molecular function
Evidence codes: IDA direct assay

Genes annotated directly (2):
- ERI1 (Eri1p): enables, IDA (has input RAS2) PMID:12832483
- ROY1 (Roy1p): enables, IDA PMID:21389113
